Organism: Homo sapiens
Source: TFLink, small- and large-scale evidence

Targets (5):
IL5 IL4 CSF2 IL2 CD40LG

Transcription factor: NFAM1 (NFAT activating protein with ITAM motif 1)
